PMC9483809-mmc9.xlsx-Up-regulated T1D - Down-regulat-Gene Symbol
Homo sapiens, Enrichr library Rummagene signatures

Study: PMC9483809
Set type: gene sets mined from supplementary tables of open-access papers
Resource: https://rummagene.com/

Labelled up (405):
ABHD10 ACO2 ADCY1 ADGRG1 AGAP1 AGPAT5 AHI1 AIMP1 AIP ALDH9A1 ANXA4 ANXA5 ARL3 ARPC1B ARPC4 ASAH1 ASPHD1 ATP13A1 ATP1B3 ATP2A3 ATP2C1 ATP5F1B ATP5MC1 ATP5ME ATP5MK
ATP5PB ATP6V1A ATRAID ATXN10 AZIN1 BBLN BCAS2 BCCIP BLOC1S6 BOLA3 BRD2 BUD31 C1QBP CALM2 CALR CAMK2N2 CAPZA2 CCT5 CD99 CD99L2 CELA3A CELA3B CENPV CERCAM CERK
CHGB CHM CHMP2B CHMP3 CLEC11A CLPS CNTN1 COMMD1 COMT COPS9 COTL1 COX7B CPA1 CPA2 CPB1 CPD CPT2 CRIM1 CRIP2 CRMP1 CSTB CTNND2 CTRB1 CTRB2 CTRC
CTSL CTSV CYCS CYSTM1 DDIT3 DDOST DDX1 DDX18 DHRS2 DIDO1 DIP2C DMAC1 DMAP1 DMWD DNAJC15 DNAJC8 DNASE2 DOHH EDIL3 EIF1AX EIF1AY EIF4A2 EMC1 ENPP1 ERLEC1
ERP29 ETFRF1 EXOG F10 FAF1 FAM219B FEZ2 FGF12 FGF14 FGFR1 FGFR1OP2 FSTL5 FXYD3 FYTTD1 GANAB GAPDH GCSH GLG1 GLRX GNAZ GNG4 GOT1 GRSF1 GSN GTF3C1
H2AZ1 HES6 HINT1 HIPK2 HMGB1 HNRNPC HNRNPCL1 HNRNPCL2 HNRNPCL4 HNRNPF HOMER1 HOMER2 HOOK3 HOPX HS2ST1 HSP90AA1 HSP90AA4P HSP90AB1 HSP90AB3P HSPA13 HSPA9 HYOU1 ILK IMPDH2 ING3
IRX2 ISOC2 ITGB1 IVNS1ABP JOSD2 KCTD18 KDM1A KIDINS220 KIF1A KIF5B KRT10 KRT8 KRTCAP2 LAMTOR1 LAPTM4A LARP4B LDHA LMO7 LOXL1 LSM1 LSM7 LYPLA1 MAFB MAN1A1 MANF
MAPRE1 MBNL1 MED13 MED30 MEIS3 MEIS3P1 MEIS3P2 MGAT4A MLF1 MPC1 MRPL22 MRPL3 MRPL4 MRPL47 MRPL51 MRPL52 MRPL57 MRPS6 MSI2 MT-ND5 MT-ND6 MUC13 MYO1D NAV1 NBEA
NCALD NCOR2 NDFIP2 NDUFA11 NDUFA13 NDUFA6 NDUFAB1 NDUFB4 NDUFB7 NELFCD NIPSNAP2 NME1 NOL4 NOP10 NPTN NPY NQO2 NR1D2 NRCAM NUAK1 NUDT4 OAZ1 PA2G4 PALLD PAM
PAPSS2 PCSK1 PCSK2 PCYOX1 PDCD5 PDE10A PDE8B PDHB PDK3 PDK4 PEG10 PEMT PEPD PET100 PIGH PLA2G1B PLEKHF2 PNLIP PNMA8A POLR2E POLR2F POLR2K POLR2L PPM1L PPP1R15A
PPP1R16A PPP2R1A PPT1 PRKACB PRKAR1A PRKCE PRMT1 PRNP PRSS1 PRSS2 PRSS3 PRSS3P2 PSMA6 PSMA7 PSMB9 PTMA PTP4A1 PTPN2 PTPRF PTS REG1A REG1B RHBDD2 RHOA RNF103-CHMP3
ROMO1 RP9 RPH3AL RPL26 RPL26L1 RPL29 RPL30 RPL36A RPL37 RPL38 RPL39 RPN2 RPS20 RPS23 RPS25 RPS3A RPS6KA3 RPS6KL1 RRAGD RSL24D1 RTL8A RTL8B RTL8C S100A11 S100A6
SARNP SBF2 SCAMP1 SCAMP4 SCGB2A1 SCGB2A2 SCGN SCRN1 SDHAF3 SDR39U1 SERBP1 SERF2 SERINC3 SERTAD1 SF3B5 SF3B6 SH3KBP1 SLC25A4 SLC30A9 SLC35F6 SLC39A6 SLC3A2 SLC7A2 SLIRP SMIM24
SMOC1 SNAP25 SNRPC SNRPD1 SNRPD3 SNRPG SNRPGP15 SNTA1 SNU13 SOAT1 SPINK1 SPINK4 SPRYD3 SSBP1 SSR1 ST14 STX8 STXBP2 SUCLA2 SVIP SYNPO SYT13 SYT4 SYT5 TAF11
TAF9 TARS1 TBCB TCEAL1 TCEAL9 TFRC THAP11 TIMP2 TM9SF2 TMCO1 TMED1 TMED7 TMED7-TICAM2 TMED8 TMEM126A TMEM147 TMEM176B TMEM192 TMEM33 TMEM38B TMEM60 TMEM9B TMSB10 TMSB4X TNFRSF21
TPM3 TRAF7 TRIB1 TRMT112 TTC3 TUBA1B TUBB TUFM TULP4 TXN UBB UBXN4 UQCR10 USP5 VDAC2 VIM VKORC1 VKORC1L1 VWA5B2 WASL WDR83OS YIPF6 YWHAQ ZC3H11A ZC3H11B
ZDHHC12 ZDHHC14 ZFR2 ZNF706 ZNRF1
